Organism: Homo sapiens
Source: RegNetwork

Targets (3):
KLK3 RUNX2 RNF4

Regulator: TRPS1 (transcriptional repressor GATA binding 1)
